Organism: Homo sapiens
Source: Probes & Drugs

Targets (13):
- ABCB11 (ATP binding cassette subfamily B member 11): biochemical pActivity 4.57; cellular pActivity 4.57
- ABCC2 (ATP binding cassette subfamily C member 2): cellular pActivity 4.3
- ABCC4 (ATP binding cassette subfamily C member 4 (PEL blood group)): cellular pActivity 4.8
- CD274 (CD274 molecule): biochemical pActivity 4.6
- CHRM1 (cholinergic receptor muscarinic 1): cellular pActivity 4.54
- HSP90AA1 (heat shock protein 90 alpha family class A member 1): other
- HSP90B1 (heat shock protein 90 beta family member 1): other
- PDCD1 (programmed cell death 1): biochemical pActivity 4.6
- PTGS1 (prostaglandin-endoperoxide synthase 1): biochemical pActivity 4.76
- RPOA: inhibitor; drug target
- RPOB: inhibitor; drug target
- RPOC: inhibitor; drug target
- RPOZ: inhibitor; drug target

Compound: RIFABUTIN
